# SIX5 (SIX homeobox 5)

Organism: Homo sapiens
Source: ChEA3 tissue library, ovary
Content: genes co-expressed with the factor in samples of this tissue

Co-expressed genes (300):
GTPBP6, TCEA2, CD276, PFKL, CHPF, CLIP3, DMPK, RP11-262H14.5, NCOR2, ZNF628, ULK1, PTGER1, ADRA2C, C1orf159, RFX1, ASPNAT, AC012358.4, MIB2, COL6A2, DGKZ, DGKQ, LRFN3, GATD3, COL6A1, CICP14,
LCNL1, TYSND1, DENND4B, CPLANE2, B4GALNT4, TMEM201, EFEMP2, SNX21, LRPAP1, CHERP, TAB1, ALG12, SCAP, INPP5E, ZSWIM4, INTS1, WDR6, RPTOR, PTPN23, BTBD2, AMDHD2, PEX10, FAAP100, MLC1, RAB40C,
SLC34A3, SLC6A8, NCKIPSD, UCK1, CRIPAK, RNASE10, MGRN1, SLC19A1, ZSCAN25, FSCN2, ADGRL1, CTDSP1, CEP131, LAMA5, DMWD, TESK1, SLC26A1, BRD4, IDUA, ESPN, ATN1, EPN1, ERF, BRF1, PRDM15,
HCFC1, LIMS2, AHDC1, UBALD1, CFAP410, AKT1, TBCD, EXD3, OGFOD3, SCARF2, ARHGEF17, DNAJC5, KCNJ12, ZNF316, KMT5C, MOB2, DSPP, SLC12A7, TSC2, PIGQ, KCNT1, WFS1, CLDN3, PNKP, SLC35H1,
NCDN, GPR137, ABHD16B, SLC7A5P1, ZBTB48, NACC1, WNK2, PHRF1, TMEM175, POLD1, MAP1S, RTEL1-TNFRSF6B, PLXNA1, GPR153, UBQLN4, PRDM16, ZNF513, MIMS3P, FGFRL1, CAPN10, ZFPM1, LFNG, NPHP4, LBX2, NELFB,
LTC4S, ITGB4, PKD1P6, WIZ, NELFA, RTN4R, ZNF71, MEX3D, SH3GL1, RNF152P1, ATP13A1, PALM3, JAG2, SUSD2, MAP3K11, ARHGAP39, PRR12, VWCE, PLEKHF1, FBXW5, TRIM46, PNPLA2, NPEPL1, SOX12, EMC10,
BRME1, MYPOP, ARFRP1, TBC1D17, PKD1P1, IRF2BP1, WASH2P, KIAA2013, PKN1, HDAC10, MYADML2, TTYH3, PLEKHG5, PDZD4, NTN3, FASN, CTD-2105E13.6, NOXA1, PRM2, ZNF512B, GLI4, IGSF8, CAPN15, TMEM259, DUSP9,
NTN5, LHB, FAM43A, ABCA2, MED16, SCRIB, ZBTB45P1, ZNHIT2, TRMT61A, PVALEF, MED26, RBBP8NL, TMEM129, NDOR1, WASH3P, CACNB1, RP11-1212A22.1, RPS5P3, TBC1D16, RILPL1, SETD1A, GOLGA2P7, DIP2C-AS1, ADAMTS7, ZGPAT,
NPDC1, MINDY1, CTBP1, QTRT1, LMX1B, PTOV1, CCDC71, ZMIZ2, LCN8, CROCC, ARFGAP1, RBM38, NME3, UNC5B, ZSWIM9, ABCD1, ZBTB45P2, ENDOV, LONP1, MUC5B, LRP3, ZNF687, LLGL1, RHBDF1, KLF2P3,
GAA, FZD10, TSSC4, ARVCF, TNK2, ABHD8, DIP2A, ADAMTSL2, ACTL10, SLC38A10, DCAF15, HACL2, OXLD1, VWA1, WDR24, POMGNT2, HEXD, SLC66A1, GPR173, VPS51, XXCOS-LUCA11.5, PCGF2, DNPH1, FAM174C, GMEB2,
EPS8L1, RAI1, PRM3, TPPP, HDAC5, MGAT3, KIF7, TMEM86B, HSD17B1P1, GAS1, AGRN, TNFRSF25, TUBGCP2, ZIC1, CACNA2D2, PWWP2B, EP400, LTBP4, PIGG, TCF15, PRKCZ, CACTIN, VPS9D1, PTPRU, ZNF598,
PCDHA12, ZBTB7B, RP11-555K2.2, ANKRD20A11P, CALHM2, GEMIN8P2, H4C14, TELO2, HSPBP1, ACVR1B, TMCC2, RNF126, TMEM8B, MICALL2, ODAD3, TSSK1B, DTX2P1, SETD1B, DDX41, ELOA3P, DGCR2, PLXND1, SKI, ARRDC1, LMTK1
